Organism: Homo sapiens
Source: Enrichr library Rare Diseases AutoRIF ARCHS4 Predictions
Set type: genes associated with a disease
Resource: https://amp.pharm.mssm.edu/geneshot/

Genes (200):
A2M, ABCB11, ABCB4, ABCD1, ABCG8, ACAA1, ACOX2, ACSL1, ACSM5, ADH1A, ADH6, AFM, AGT, AGXT, AKR1C4, ALB, ALDH4A1, AMBP, AMPD3, ANG, ANGPTL3, AOX1, APOA5, APOC1, APOC2,
APOC3, APOC4-APOC2, APOH, ARAP1, ARG1, ARHGEF10L, ARHGEF11, ASGR2, BAAT, BCL3, C1QC, C1RL, C2, C3, C3P1, C4A, C4B, C4BPA, C5, C6, C8A, C8B, C9, CD163, CD68,
CEBPB, CFB, CFH, CFHR2, CFHR3, CFHR4, CFHR5, CHMP4B, CPB2, CREG1, CTSA, CTSB, CTSD, CTSZ, CYP27A1, CYP2C8, CYP2C9, CYP2D6, CYP2E1, CYP4A11, CYP8B1, DPYS, EHD1, EMILIN2, EPHX1,
F11, F13B, F2, F5, F7, F9, FCGRT, FGA, FGB, FGG, FGL1, FTCD, FURIN, G6PC1, GAA, GJB1, GLYCTK, GRINA, GRN, GYS2, H6PD, HAO1, HAO2, HGD, HGFAC,
HP, HPD, HPN, HPR, HPX, HSD17B6, ICAM1, IL13RA1, INHBC, ISY1-RAB43, ITIH1, ITIH2, ITIH3, ITIH4, KHNYN, KNG1, LAMP1, LILRB2, LILRB4, LRG1, MAN2B1, MAPKAPK2, MAT1A, MBL2, MGAT1,
MST1, MTND4P20, MYO9B, NFKB2, NINJ1, NUCB1, OGFR, ORM1, ORM2, OSCAR, PAH, PFKFB3, PIK3R5, PILRA, PLAUR, PLEKHM2, PLEKHO2, PLG, PON1, POR, PROC, PRODH2, PSAP, RNF19B, RP4-608O15.3,
RP5-966M1.6, RXRA, SAA4, SBNO2, SDS, SEC16B, SELENOP, SERPINA1, SERPINA11, SERPINA4, SERPINA7, SERPINC1, SERPIND1, SERPINF2, SIGLEC1, SIRPA, SLC15A3, SLC22A1, SLC22A7, SLC25A47, SLC2A2, SLC38A3, SLCO1B1, SLCO2B1, SPHK1,
SQOR, SRC, STK40, TCIRG1, TDO2, TF, TGOLN2, TICAM1, TMBIM1, TMEM127, TNFRSF14, TNFRSF1B, TNIP1, TOM1, TPP1, TRIM25, TYMP, UGT1A4, UGT2B10, UGT2B4, UGT2B7, UNC93B1, UROC1, VTN, ZC3H12A

Gene set: Hemophilia
